TCF12 human tf ARCHS4 coexpression
Homo sapiens, Enrichr library ARCHS4 TFs Coexp

Set type: genes whose expression correlates most with the named gene across public RNA-seq samples
Resource: http://amp.pharm.mssm.edu/archs4

Genes (299):
CKB, ZNF254, ELMOD2, RRM1, SEPTIN7, FXYD6, GSTA4, IGSF11, DST, ADCYAP1R1, NPAS3, LRRN3, PHYHIPL, CAPRIN1, FAM13C, RCN2, SNCAIP, TAGLN3, RSPRY1, KLHL25, ETV1, MLLT11, IFT81, RBM12B, CRB1,
DYNC1I2, PAX3, DCC, MARCKSL1, MEGF10, PBK, MIR9-1HG, QKI, SNRPGP10, SEMA5B, NLGN3, CNN3, PNMA1, DLL1, SCN1A, SRI, DDX5, STOX2, RHBDL3, PTPRS, SEPTIN2, SP8, PCBP4, JKAMP, ZNF521,
HDAC2, HAT1, SESN3, C14orf132, FAM181A, FAUP2, TCF4, LRP4, SACS, RANBP17, RP11-91J3.1, ATF7IP, RGMB, MAGI1, SOX4, IGFBPL1, EXTL2, STMN1, SCD5, MIB1, SPAG9, ST18, SMARCA5, TRIM9, DDR1,
NTRK2, IDI1, DCLK2, PGAP1, PRTFDC1, ILDR2, TMEM98, HNRNPDL, RFX3, TOX3, PIK3R3, ABCA1, RFTN2, GPM6B, ANGPTL1, SMARCAD1, RNF180, MRPS21P3, ASPM, SOX6, BAZ2B, FNTAP2, SLC1A3, RP11-216N14.5, TNKS,
TSPAN11, PDGFRA, UBE2E3, NUSAP1, NKAIN3, GTF2I, TUBB, COLGALT2, MAGED4B, ZEB1, ZNF704, ANK2, FRYL, CNPY1, CCDC88A, SRGAP2B, MAGED2, LRRN1, SLC35F1, BTBD17, TIA1, PCDHB2, KIAA1958, DLX2, ZNF112,
SOX21, PFN2, CEP162, GRIA4, SGCB, SETBP1, MSMO1, TTYH1, RAP2A, ZNF260, PMP2, SH3BP4, MAML2, FBXO21, ZNF286A, SYT11, WSCD1, BTF3L4, NREP, LMO1, PCDHGC3, OLIG1, STXBP4, HMGCR, TUBB2B,
TOX, VANGL2, CKAP5, NRCAM, RBPJ, GLCCI1, PUM1, NCBP2, DBI, DLL3, TUBA1B, ZC3H12C, KLHL13, HNRNPA1, AP3M1, PSRC1, MYEF2, SOX11, SNTG1, RFX4, HMGCS1, PCDHGB6, PTPRD, PCDH18, HACD3,
CDC42EP4, NES, ABI2, KIF1B, TMTC4, MAP2, TLE1, SRGAP2C, RUFY3, SEPTIN11, MOB3B, NOVA1, ELOVL2, RND3, GUSBP9, RO60, SHD, KLHDC8A, POU3F2, NONO, TRO, ARHGAP21, DCTN4, ARMH4, APC,
ITGB8, LHFPL6, TMSB15B, ZNF532, SRGAP3, MAPK10, KDM5B, CA14, GAS2L3, CORO1C, POU3F3, DLX1, KLF12, CCND2, MACIR, KIF15, IFT88, ZKSCAN1, EXOC5, RP11-1070B7.2, TRIB2, ZNF714, MARCKS, SALL1, FNBP1L,
BOC, SOX8, PON2, PTPRZ1, LRIG1, FAM181B, YWHAQ, BBS2, CRISPLD1, TSPAN3, BCHE, XRCC6P4, ENAH, SMOC1, TNR, WSB1, JAM2, ZDHHC22, TUBA1A, MID1, RP11-407P18.1, FABP7, LDLRAD3, FEZ1, ZNF737,
MPDZ, IPO9, HECTD2, CEP170, GPSM2, SLC15A5, ADGRV1, JAM3, ADGRB3, RIMKLB, SALL3, NKAIN4, CBX5, RCN1, RP11-1070A24.1, IGDCC4, CREB5, CHD7, MKLN1, LCORL, UFSP2, FAM110B, CORO2B, SLC10A4, ROBO1,
BEST3, ZNF300, CDH2, PTN, HEY1, RP11-119H12.4, BCAN, NCAN, SCHIP1, APBB2, CCNJ, F2R, PSPHP1, POU3F4, FIGN, OLIG2, HNRNPA3P11, ZNF43, FAT3, SOX9, RGMA, SEMA6D, MAGED1, TUBB3
